# Meningitis

Organism: Homo sapiens
Source: Human Phenotype Ontology gene annotations

Inflammation of the meninges.

Genes with this phenotype in their diseases (82):
- ARPC1B (actin related protein 2/3 complex subunit 1B): platelet abnormalities with eosinophilia and immune-mediated inflammatory disease (OMIM:617718, 1/3)
- BCL2 (BCL2 apoptosis regulator): Follicular lymphoma (ORPHA:545, occasional)
- BCL6 (BCL6 transcription repressor): Follicular lymphoma (ORPHA:545, occasional)
- BLNK (B cell linker): Autosomal non-syndromic agammaglobulinemia (ORPHA:33110, occasional)
- BTK (Bruton tyrosine kinase): Bruton-type agammaglobulinemia (OMIM:300755); X-linked agammaglobulinemia (ORPHA:47, frequent); isolated growth hormone deficiency type III (OMIM:307200)
- C4A (complement C4A (Chido/Rodgers blood group)): Behçet disease (ORPHA:117, very frequent)
- C8A (complement C8 alpha chain): type I complement component 8 deficiency (OMIM:613790)
- C8B (complement C8 beta chain): type II complement component 8 deficiency (OMIM:613789)
- CARD9 (caspase recruitment domain family member 9): predisposition to invasive fungal disease due to CARD9 deficiency (OMIM:212050, occasional)
- CCR1 (C-C motif chemokine receptor 1): Behçet disease (ORPHA:117, very frequent)
- CD19 (CD19 molecule): immunodeficiency, common variable, 2 (OMIM:240500)
- CD40LG (CD40 ligand): hyper-IgM syndrome type 1 (OMIM:308230, 5/56)
- CD79A (CD79a molecule): Autosomal non-syndromic agammaglobulinemia (ORPHA:33110, occasional)
- CD79B (CD79b molecule): Autosomal non-syndromic agammaglobulinemia (ORPHA:33110, occasional)
- CFB (complement factor B): complement factor b deficiency (OMIM:615561)
- COPZ1 (coat protein complex I subunit zeta 1): severe congenital neutropenia 12 (OMIM:621439, 1/1)
- CR2 (complement C3d receptor 2): immunodeficiency, common variable, 2 (OMIM:240500)
- CTLA4 (cytotoxic T-lymphocyte associated protein 4): Granulomatosis with polyangiitis (ORPHA:900, occasional)
- CXCR4 (C-X-C motif chemokine receptor 4): WHIM syndrome (ORPHA:51636, very rare)
- CYBA (cytochrome b-245 alpha chain): Chronic granulomatous disease (ORPHA:379, occasional)
- CYBB (cytochrome b-245 beta chain): Chronic granulomatous disease (ORPHA:379, occasional)
- CYBC1 (cytochrome b-245 chaperone 1): Chronic granulomatous disease (ORPHA:379, occasional)
- DCLRE1C (DNA cross-link repair 1C): Omenn syndrome (OMIM:603554, 2/2)
- DNASE1L3 (deoxyribonuclease 1L3): Hypocomplementemic urticarial vasculitis (ORPHA:36412, occasional)
- ERAP1 (endoplasmic reticulum aminopeptidase 1): Behçet disease (ORPHA:117, very frequent)
- FAS (Fas cell surface death receptor): Behçet disease (ORPHA:117, very frequent)
- FCGR3B (Fc gamma receptor IIIb): Neonatal alloimmune neutropenia (ORPHA:464370, occasional)
- FDXR (ferredoxin reductase): multiple mitochondrial dysfunctions syndrome 9B (OMIM:620887, 1/1)
- FOXN1 (forkhead box N1): T-cell immunodeficiency with thymic aplasia (ORPHA:83471, occasional)
- FOXP3 (forkhead box P3): Immune dysregulation-polyendocrinopathy-enteropathy-X-linked syndrome (ORPHA:37042, very rare)
- HLA-B (major histocompatibility complex, class I, B): Giant cell arteritis (ORPHA:397, occasional); Behçet disease (ORPHA:117, very frequent)
- HLA-DPA1 (major histocompatibility complex, class II, DP alpha 1): Granulomatosis with polyangiitis (ORPHA:900, occasional)
- HLA-DPB1 (major histocompatibility complex, class II, DP beta 1): Granulomatosis with polyangiitis (ORPHA:900, occasional)
- HLA-DRB1 (major histocompatibility complex, class II, DR beta 1): Giant cell arteritis (ORPHA:397, occasional); Follicular lymphoma (ORPHA:545, occasional)
- ICOS (inducible T cell costimulator): immunodeficiency, common variable, 2 (OMIM:240500)
- IFNGR1 (interferon gamma receptor 1): Behçet disease (ORPHA:117, very frequent)
- IGH (immunoglobulin heavy locus): Follicular lymphoma (ORPHA:545, occasional)
- IGHM (immunoglobulin heavy constant mu): Autosomal non-syndromic agammaglobulinemia (ORPHA:33110, occasional)
- IGLL1 (immunoglobulin lambda like polypeptide 1): agammaglobulinemia 2, autosomal recessive (OMIM:613500); Autosomal non-syndromic agammaglobulinemia (ORPHA:33110, occasional)
- IL10 (interleukin 10): Behçet disease (ORPHA:117, very frequent)
- IL12A (interleukin 12A): Behçet disease (ORPHA:117, very frequent)
- IL12A-AS1 (IL12A antisense RNA 1): Behçet disease (ORPHA:117, very frequent)
- IL23R (interleukin 23 receptor): Behçet disease (ORPHA:117, very frequent)
- IRAK4 (interleukin 1 receptor associated kinase 4): immunodeficiency 67 (OMIM:607676, 1/1)
- ITPR3 (inositol 1,4,5-trisphosphate receptor type 3): immunodeficiency 133 (OMIM:621254, 1/1)
- JAK3 (Janus kinase 3): T-B+ severe combined immunodeficiency due to JAK3 deficiency (OMIM:600802)
- KLRC4 (killer cell lectin like receptor C4): Behçet disease (ORPHA:117, very frequent)
- LRRC8A (leucine rich repeat containing 8 VRAC subunit A): Autosomal non-syndromic agammaglobulinemia (ORPHA:33110, occasional)
- MEFV (MEFV innate immunity regulator, pyrin): Familial Mediterranean fever (ORPHA:342, occasional); autosomal recessive familial Mediterranean fever (OMIM:249100); Behçet disease (ORPHA:117, very frequent)
- MNX1 (motor neuron and pancreas homeobox 1): Currarino syndrome (ORPHA:1552, very rare)
- MRTFA (myocardin related transcription factor A): immunodeficiency 66 (OMIM:618847, 1/1)
- NCF1 (neutrophil cytosolic factor 1): Chronic granulomatous disease (ORPHA:379, occasional)
- NCF2 (neutrophil cytosolic factor 2): Chronic granulomatous disease (ORPHA:379, occasional)
- NCF4 (neutrophil cytosolic factor 4): Chronic granulomatous disease (ORPHA:379, occasional)
- NDE1 (nudE neurodevelopment protein 1): Hydranencephaly (ORPHA:2177, frequent)
- NLRC4 (NLR family CARD domain containing 4): periodic fever-infantile enterocolitis-autoinflammatory syndrome (OMIM:616050, 1/3)
- NLRP3 (NLR family pyrin domain containing 3): CINCA syndrome (OMIM:607115, 11/14); CINCA syndrome (ORPHA:1451, very frequent)
- NOTCH3 (notch receptor 3): autosomal recessive cerebral arteriopathy with subcortical infarcts and leukoencephalopathy 1 (OMIM:621295, 1/1)
- P4HA2 (prolyl 4-hydroxylase subunit alpha 2): Giant cell arteritis (ORPHA:397, occasional)
- PIK3CD (phosphatidylinositol-4,5-bisphosphate 3-kinase catalytic subunit delta): Autosomal non-syndromic agammaglobulinemia (ORPHA:33110, occasional)
- PIK3R1 (phosphoinositide-3-kinase regulatory subunit 1): Autosomal non-syndromic agammaglobulinemia (ORPHA:33110, occasional)
- PRF1 (perforin 1): familial hemophagocytic lymphohistiocytosis 2 (OMIM:603553)
- PRTN3 (proteinase 3): Granulomatosis with polyangiitis (ORPHA:900, occasional)
- PTPN22 (protein tyrosine phosphatase non-receptor type 22): Giant cell arteritis (ORPHA:397, occasional); Granulomatosis with polyangiitis (ORPHA:900, occasional)
- RAG1 (recombination activating 1): Omenn syndrome (OMIM:603554, 2/2); severe combined immunodeficiency, autosomal recessive, T cell-negative, B cell-negative, NK cell-positive (OMIM:601457)
- RAG2 (recombination activating 2): Omenn syndrome (OMIM:603554, 2/2); severe combined immunodeficiency, autosomal recessive, T cell-negative, B cell-negative, NK cell-positive (OMIM:601457)
- SH2D1A (SH2 domain containing 1A): X-linked lymphoproliferative disease due to SH2D1A deficiency (OMIM:308240, 1/6)
- SPI1 (Spi-1 proto-oncogene): agammaglobulinemia 10, autosomal dominant (OMIM:619707, 1/6); Autosomal non-syndromic agammaglobulinemia (ORPHA:33110, occasional)
- SPINK5 (serine peptidase inhibitor Kazal type 5): Netherton syndrome (OMIM:256500, 1/1)
- STAT4 (signal transducer and activator of transcription 4): Behçet disease (ORPHA:117, very frequent)
- TBK1 (TANK binding kinase 1): encephalopathy, acute, infection-induced (herpes-specific), susceptibility to, 8 (OMIM:617900)
- TCF3 (transcription factor 3): Autosomal non-syndromic agammaglobulinemia (ORPHA:33110, occasional)
- TFRC (transferrin receptor): TFRC-related combined immunodeficiency (OMIM:616740, 2/14)
- TLR3 (toll like receptor 3): immunodeficiency 83, susceptibility to viral infections (OMIM:613002, 1/1)
- TLR4 (toll like receptor 4): Behçet disease (ORPHA:117, very frequent)
- TNFRSF13B (TNF receptor superfamily member 13B): immunodeficiency, common variable, 2 (OMIM:240500)
- TNFRSF13C (TNF receptor superfamily member 13C): immunodeficiency, common variable, 2 (OMIM:240500)
- TOP2B (DNA topoisomerase II beta): B-cell immunodeficiency, distal limb anomalies, and urogenital malformations (OMIM:609296, 4/4)
- UBAC2 (UBA domain containing 2): Behçet disease (ORPHA:117, very frequent)
- VANGL1 (VANGL planar cell polarity protein 1): familial caudal dysgenesis (OMIM:600145)
- WAS (WASP actin nucleation promoting factor): Wiskott-Aldrich syndrome (ORPHA:906, occasional)
- XIAP (X-linked inhibitor of apoptosis): X-linked lymphoproliferative disease due to SH2D1A deficiency (OMIM:308240, 1/6)

Further genes annotated to more specific terms (7):
C1QC, CD27, CIITA, IKBKG, IL2RG, IL7, SLC35C1

Identifier: HP:0001287
Synonyms: Unusual infectious meningitis; Unusual meningitis
Parent terms: is a Unusual CNS infection
Child terms with annotated genes: Chronic lymphocytic meningitis (2); Fungal meningitis (1); Viral meningitis (2); Bacterial meningitis (3)
